negative regulation of filopodium assembly
Canis lupus familiaris, Gene Ontology annotations

Any process that stops, prevents, or reduces the frequency, rate or extent of the assembly of a filopodium, a thin, stiff protrusion extended by the leading edge of a motile cell such as a crawling fibroblast or amoeba, or an axonal growth cone.

Identifier: GO:0051490
Synonyms: down regulation of filopodium formation; down-regulation of filopodium formation; downregulation of filopodium formation; negative regulation of filopodia biosynthesis; negative regulation of filopodia formation; negative regulation of filopodium formation
Parent terms: is a regulation of filopodium assembly; is a negative regulation of plasma membrane bounded cell projection assembly
Regulates: negatively regulates filopodium assembly
Aspect: biological process
Evidence codes: IEA electronic annotation; ISS sequence or structural similarity

Genes annotated directly (2):
- PRKCD (protein kinase C delta): involved in, IEA; ISS
- CAPZB (capping actin protein of muscle Z-line subunit beta): involved in, IEA
